Gene set: Norovirus Hu/GII/BG1C0405/2012/BGD viral genome-linked protein (gene: POL)
Species: Homo sapiens
Database: Enrichr library Virus-Host PPI P-HIPSTer 2020
Set type: human proteins that interact, or are predicted to interact, with a virus or viral protein
Resource: http://phipster.org/

Genes (14):
- AR (androgen receptor)
- BRCA1 (BRCA1 DNA repair associated)
- CDK2 (cyclin dependent kinase 2)
- CSNK2A1 (casein kinase 2 alpha 1)
- CTNNB1 (catenin beta 1)
- ESR1 (estrogen receptor 1)
- FN1 (fibronectin 1)
- GRB2 (growth factor receptor bound protein 2)
- GSK3B (glycogen synthase kinase 3 beta)
- PLS3 (plastin 3)
- SRC (SRC proto-oncogene, non-receptor tyrosine kinase)
- STAT1 (signal transducer and activator of transcription 1)
- STAT3 (signal transducer and activator of transcription 3)
- TRIB3 (tribbles pseudokinase 3)
